Organism: Homo sapiens
Source: DGIdb

Targets (7):
- NR3C1 (nuclear receptor subfamily 3 group C member 1): DTC
- TSHR (thyroid stimulating hormone receptor): DTC
- TARDBP (TAR DNA binding protein): DTC
- ESR1 (estrogen receptor 1): DTC
- AR (androgen receptor): agonist; ChEMBL, DTC, GuideToPharmacology
- LCAT (lecithin-cholesterol acyltransferase): NCI
- CALCA (calcitonin related polypeptide alpha): NCI

Compound: TESTOSTERONE PROPIONATE
